Organism: Caenorhabditis elegans
Source: WormBase anatomy annotations
Further genes annotated only to more specific terms: 1259

Genes expressed here (2):
- tba-8 (Tubulin alpha-8 chain): WBPaper00002319
- tlk-1 (Protein kinase domain-containing protein;Serine/threonine-protein kinase tousled-like 1): WBPaper00056024

Structure: posterior lateral ganglion
ganglion on the lateral side, in postior portion of the body, associated with posterior deirid.
Identifier: WBbt:0005465
Parent terms: is a body ganglion
Child terms with annotated genes: posterior lateral right ganglion (159); posterior lateral left ganglion (1259)
